GO term: cell-matrix adhesion mediator activity
Species: Canis lupus familiaris
Database: Gene Ontology annotations
Description: The binding by a cell-adhesion protein on the cell surface to an extracellular matrix component, to mediate adhesion of the cell to the extracellular matrix.
Identifier: GO:0098634
Synonyms: cell-matrix adhesion molecule; protein binding involved in cell-matrix adhesion
Parent terms: is a cell adhesion mediator activity
Child terms with annotated genes: collagen binding involved in cell-matrix adhesion (4); integrin binding involved in cell-matrix adhesion (5)
Aspect: molecular function
Evidence codes: IEA electronic annotation

Genes annotated directly (1):
- VTN (vitronectin): enables, IEA

Further genes annotated to more specific terms (8):
ITGA2, EMILIN1, MADCAM1, ITGA10, SVEP1, ITGA11, ITGB1, ITGA9
